Set: SLC5A2
Species: Homo sapiens
Database: Harmonizome dataset Pathway Commons Protein-Protein Interactions
Description: solute carrier family 5 (sodium/glucose cotransporter), member 2. This gene encodes a member of the sodium glucose cotransporter family which are sodium-dependent glucose transport proteins. The encoded protein is the major cotransporter involved in glucose reabsorption in the kidney. Mutations in this gene are associated with renal glucosuria. Two transcript variants, one protein-coding and one not, have been found for this gene. [provided by RefSeq, Feb 2015] (NCBI Entrez Gene Database, 6524)
Link: http://www.ncbi.nlm.nih.gov/gene/6524
Set type: interacting protein
Association: protein-protein associations from low-throughput or high-throughput protein-protein interaction data
Measurement: association by data aggregation

Genes (13):
ACTN2, AKAP9, CAMK2A, CAMK2B, CAMK2D, CAMK2G, DLG4, GRIN1, GRIN2A, GRIN2B, GRIN2C, GRIN2D, NEFL
